# RAP1A

Organism: Homo sapiens
Source: Harmonizome dataset Pathway Commons Protein-Protein Interactions
Set type: interacting protein
Association: protein-protein associations from low-throughput or high-throughput protein-protein interaction data
Measurement: association by data aggregation

RAP1A, member of RAS oncogene family. This gene encodes a member of the Ras family of small GTPases. The encoded protein undergoes a change in conformational state and activity, depending on whether it is bound to GTP or GDP. This protein is activated by several types of guanine nucleotide exchange factors (GEFs), and inactivated by two groups of GTPase-activating proteins (GAPs). The activation status of the encoded protein is therefore affected by the balance of intracellular levels of GEFs and GAPs. The encoded protein regulates signaling pathways that affect cell proliferation and adhesion, and may play a role in tumor malignancy. Pseudogenes of this gene have been defined on chromosomes 14 and 17. Alternative splicing results in multiple transcript variants. [provided by RefSeq, May 2014] (NCBI Entrez Gene Database, 5906)

Genes (827):
AKT1S1, BLOC1S2, RPS6KA5, ABI1, VAMP8, SEC61G, ANXA4, SNX3, RAB3GAP2, CLPB, RADIL, VTA1, RSU1, CDC42, NEO1, CLASP2, GNG12, STK38, DVL3, ARL8A, IQGAP1, ACTG1, TMEM33, ITGAM, AP2A2,
DNM2, RAB17, RAB18, ZWINT, PHLDA2, FTSJ1, CADPS2, TBC1D10B, ANXA5, DIDO1, CDIPT, EXOC1, ELOA, OXSR1, ANXA6, SEC23A, RAPGEF3, PDIA6, RALB, CDH1, BAZ1B, KIF5B, CLN5, PITPNB, FLOT1,
VPS16, GOPC, REPS1, VAPB, PRKAA1, ARHGAP8, VHL, FERMT1, RUFY1, SWAP70, SNF8, VPS29, SNX8, ARL1, HLA-C, MTOR, PXN, VASP, AP1M2, IRS4, CSNK1A1, RASIP1, RHOT1, STAT1, GNB4,
NRBP1, DOK4, PLEK2, ILF3, RASL11A, STXBP3, NAGLU, SMC2, GAPVD1, SCP2, GM2A, CDK1, ARL6IP1, PRKD1, MYOF, RAP1GAP2, YWHAB, UCHL3, EXPH5, ROCK1, BDNF, PTK2B, SYK, CDC42SE2, PLA2G4B,
PLIN3, TTC19, CHMP2A, RAPGEF1, GBF1, EXOC7, IST1, DCTN2, CPLX1, SPC25, FAS, XPOT, USP9X, ANXA1, LANCL1, GARNL3, RB1, HAX1, RAP1GDS1, LAMP2, PRDX2, DUSP3, RAPGEF5, KIF11, PPM1B,
BCAP31, ACAP2, CCND1, FLII, GRB2, RAB8A, HOOK2, STAT5B, NTRK1, LRCH4, RAB5A, RAB19, STAG1, PPM1A, FGD3, PTEN, RASGRP1, SNAP23, KIF4A, EPS8, MAPK13, CDC42BPG, CALR, GBA1, RABL3,
RHEB, ASPSCR1, HDAC1, CBL, ARF1, SPECC1L, PIP4K2A, AP3D1, STAMBPL1, CDC23, ITGB2, GNAI3, GOLPH3L, NEU1, STRN3, XPO7, TMED1, SCARB2, ERBIN, TRAPPC3, MOB1B, PDZD8, SNX1, TPX2, EHD4,
RALA, RET, MAP2K3, RABAC1, MARK2, AP2A1, PMF1, VPS51, RAPGEF4, AP1S1, PPP1CA, CUX1, ERGIC3, ATR, KIFC1, PIN1, ATG7, CHD3, EEF2, TXLNA, FN1, ARHGEF10L, RABL2A, NKIRAS2, CTNNB1,
DTNBP1, DOCK1, ERGIC1, PRKAR2A, TBC1D9B, SHB, FRS3, CTNNA1, SNX15, ZFYVE1, KIF2A, CLCN7, UHRF1, RANGAP1, COG4, CDK11B, TRAPPC5, CRKL, SYNJ2BP, PDE6D, PPP1CB, TUBA4A, PLEKHA2, PDS5B, SAR1A,
SMAD2, DYNC1LI2, ATP6V1E1, CSNK1D, SEPTIN11, LSG1, SFT2D2, PPP1R7, MAPKAPK2, VPS25, WASHC2A, SGK3, SEC22B, SMC3, DYNC1I2, EIF2B3, GFRA1, DYNC1LI1, HNRNPM, CTNND1, PLEC, BNIP1, DYNLRB1, SH3BP1, STX3,
RAB21, MCAM, ADAM10, RAB23, MAPK1, MON2, PPP2R1B, KIF1A, EIF2B1, TOM1, GLYR1, SEPTIN9, RSF1, GOSR1, VAPA, PTPN1, SEC61A1, NAPA, KLC1, RASSF5, SCYL1, TRADD, STARD5, RAB14, AGK,
LAMP1, LMO7, NUP50, PRDX1, RASA3, MVB12A, DOP1B, ARAP3, GRIPAP1, TBC1D4, BMX, SMARCA4, BLOC1S4, TAOK3, SNX17, MTNR1A, ERGIC2, SNX12, RALGDS, TRRAP, FNBP1L, STK39, ACTN4, VPS4A, SYNE2,
STX5, CHMP5, BRAF, DST, ARHGEF1, COPE, RINT1, TRIM24, CHMP6, UNC93B1, MAPK3, GIGYF2, WASL, KIDINS220, FARP2, SIRT1, ARL5A, PPP2R1A, ASAH1, BAZ1A, EXOC8, IPCEF1, KLC4, TM9SF1, CPNE1,
PKN2, SEPTIN2, VPS18, LAMTOR3, RABL6, BET1, RAB35, SMC4, PIP5K1A, PPP4R3A, TMED10, DGKK, AP3M1, IRF9, SH3GLB2, DNMBP, COPG1, ERBB3, STX4, HSPD1, MAPK8IP3, TRAPPC4, EPOR, MAPKAPK3, YWHAE,
P4HB, CPNE3, CENPV, TJP1, RASGRP3, VPS36, TTI1, DNAJC8, HGS, PGRMC1, GAB1, STARD7, TUBB, ANXA2, MAP1S, MYH9, FRS2, VAMP7, ARFGEF2, AHNAK, OSBP, PTP4A1, DIAPH1, HAUS1, MYO6,
SNPH, HTT, PPP1R9B, SKP1, ARL15, YIF1A, LRP10, TAOK1, PLEKHA7, OSBPL10, ATP6V1C2, NT5E, ATP6V1C1, RRAS2, ARAP1, RAB13, GTPBP1, HIP1, SACM1L, SEPTIN10, STX17, TUBGCP2, URGCP, SNX27, JAK2,
MAP2K4, IQGAP2, TBC1D17, LGR5, GNAI1, SPTBN1, GAA, RAPGEF6, DYNC1H1, RPS6KA1, NCAPG, LEMD3, RAF1, SCAMP3, ERLIN2, KRIT1, SNX13, KNTC1, CLTC, TP53BP2, STX18, IQGAP3, ECSIT, RHOF, MAPK14,
RACK1, AP3B1, SEPTIN14, CAV1, GOLGA7, ARHGEF26, TNFRSF10C, COG5, XPO4, ATP6V0C, GOLPH3, SNX6, HSPA5, GNA11, SDF4, RIF1, CHMP1B, ARCN1, VPS35, PICK1, ARHGAP35, CHEK1, RAB11B, PLEKHG3, RIC8A,
VTI1A, PCYOX1, NCSTN, PARK7, TSC2, EXOC5, YWHAG, CDC42BPB, PIP4K2B, AP3S1, USO1, PTK2, CALM1, NAAA, EXOC2, TAP1, ARHGAP18, ILK, PDS5A, AP2M1, PTPN9, PRKACA, CACYBP, RTN3, BCAR1,
FLNA, EPS8L3, AP1G1, CHP1, PHB1, ABR, TNFAIP8, VPS28, GNAS, TBC1D1, GSK3B, CDK11A, PPT1, SLC30A9, ARHGAP17, SCAMP1, STEAP3, RHOB, STAM, TJP2, COG3, GDI2, SCAMP2, WASHC4, TSG101,
PLEKHF2, HOOK1, EIF2B5, GADD45GIP1, ATP6V1A, CRK, DVL2, JUP, KLC2, CTSA, ANXA3, SNTB2, NEK6, RAB6A, ARF6, LRRC59, PIK3R1, PIK3CA, STXBP2, VRK1, CDC5L, RBX1, SELENBP1, SNX5, RAB2A,
ANKFY1, PRKCD, MAPK8, HSPA1B, TNK1, PACSIN2, NAPG, RAB3GAP1, GANAB, RPS6KA3, ANXA11, APPL2, GALC, SNX4, PLA2G4A, RAP1GAP, MDM2, MOSPD2, DGKI, SHD, NTRK2, RRAS, PHLDA3, VPS45, TAGLN2,
RHOG, CCDC50, TSC1, SFT2D3, CIB1, NF2, TEC, EGFR, EPHA2, DYNLL1, STAT6, GOSR2, UBC, TLN1, RHOC, CNPY3, SNX9, RMND1, USP8, JAK1, VIPAS39, MAP3K2, NIBAN2, COMMD3, ATG3,
SEPTIN7, LYN, SNAPIN, STAT3, FIG4, PRKAG1, GABARAPL2, RAB11A, NSF, SH3GL2, PSAP, RANBP17, KIF20B, HAUS3, ZW10, FGD4, TBC1D15, EPO, RANBP1, HLA-B, OSBPL3, PDCD6IP, EEF1G, STARD10, ANXA7,
WASH2P, SEC61B, WDFY3, HIP1R, SH3GLB1, ELMO3, SCFD1, DCTN3, SCAMP4, DGKQ, RAB5C, ULK3, SIGMAR1, TELO2, RPS6KA4, GOLIM4, RAC1, CANX, CKAP5, PPP2CA, CISD2, APBB1IP, VAMP3, RGS14, FEN1,
RHOT2, SH2D3A, RASA1, PIP5K1C, CFL1, EPHB2, ARL2, RAB43, RAB25, LGMN, USH1C, SCFD2, RAB33B, PITPNM1, RAB5B, BLOC1S1, FAF1, GRTP1, GNAI2, ZWILCH, LRBA, PSEN1, SMC1A, ATP6V1B2, GNB1,
MVP, EPB41L2, RASGRP4, CLTA, PGAM5, RIN1, FLNB, ARAF, EPS8L2, ITPK1, RAB1A, WDFY1, FRMPD3, RAB10, WLS, ARFRP1, WASF2, EXOC4, RAP2B, ATP6V1D, CNN2, VPS52, STAT5A, MAD2L1, EXOC6,
ZFPL1, ANXA9, RAB1B, TRAF6, SEPTIN8, PLS1, STRN, EIF2B4, GDNF, SEC31A, GNAQ, PRKDC, PHB2, SNAP29, RACGAP1, DAB1, ADRM1, DNM1L, SEL1L, TRIM28, KRT1, PTPN11, COPB2, RAPGEF2, ITGA3,
TGFBRAP1, ERLIN1, VAC14, ATP6V1G1, ANAPC7, STX16, NUDC, SLC25A33, ACOT11, AFDN, COPB1, NGF, HNRNPA0, CDK5, GPRC5A, CHMP1A, VPS39, AIDA, AP2B1, TLN2, MCM2, BAIAP2, RABEP1, STOML2, RAN,
ARF4, FADD, ATP6V0D1, COPZ1, RIMS1, BCCIP, EIF2B2, PIP5K1B, GOLT1B, CAB39, SNX2, ARHGEF2, BLOC1S6, NSMCE3, CDK4, NF1, LIN7C, SIPA1, EXOC3, BCAP29, PPP5C, DOCK5, EHD1, RAB7A, ILKAP,
RAB9A, VPS26A, CSNK2A2, TXLNG, NEK9, EPB41L5, SNX7, SMAD4, CNP, PLEKHH1, PITPNA, MAPK7, RHOA, TAP2, PIK3C2B, MYO7B, NRAS, VPS11, PCTP, CHD4, PPP2R2A, NEDD1, PLEKHA1, RAB20, YWHAZ,
PTPN6, HCFC1, BLOC1S5, ATM, DVL1, KHDRBS1, ATP6V1H, ARHGAP1, RUNDC3A, STX12, PIK3R4, PRAF2, PLEKHA5, DOCK6, VPS33A, GAB2, VPS4B, VPS37B, ACTB, ARL8B, MAPRE1, PRKAB1, PON2, RASGRP2, SNX14,
STX7, PDCD4, YKT6, ARFGEF1, PRNP, OSBPL8, ITGB1, ANKRD11, EIF2D, TFRC, CASK, ATG5, OSBPL11, ACSF2, ANAPC10, VPS33B, ELAVL1, BIN1, MAP2K2, MCM3, WASHC5, CLIC4, PDCD6, VAV2, RGL4,
LGALS1, USE1

Link: http://www.ncbi.nlm.nih.gov/gene/5906
